guanylate cyclase regulator activity
Mus musculus, Gene Ontology annotations

Modulates the activity of guanylate cyclase.

Identifier: GO:0030249
Parent terms: is a cyclase regulator activity
Child terms with annotated genes: guanylate cyclase activator activity (7); guanylate cyclase inhibitor activity (1)
Aspect: molecular function
Evidence codes: IEA electronic annotation; IGI genetic interaction; ISO sequence orthology

Genes annotated directly (2):
- Guca1a (guanylate cyclase activator 1a (retina)): enables, IGI with Guca1b PMID:15336959; IEA; ISO
- Guca1b (guanylate cyclase activator 1B): enables, IGI with Guca1a PMID:15336959

Further genes annotated to more specific terms (6):
- Guca2a (guanylate cyclase activator 2a (guanylin))
- Guca2b (guanylate cyclase activator 2b)
- Ncs1 (neuronal calcium sensor 1)
- Nherf4 (NHERF family PDZ scaffold protein 4)
- Nppa (natriuretic peptide type A)
- Nppc (natriuretic peptide type C)
